Relations of Homo sapiens TUB in MSigDB transcription factor motif sets, through Pathway Commons

TUB has its expression controlled by MAZ; PAX4; RFX1; SREBF1.